Organism: Homo sapiens
Source: Gene Ontology annotations
Aspect: molecular function
Evidence codes: IBA biological aspect of ancestor; IDA direct assay; IEA electronic annotation; IMP mutant phenotype; TAS traceable author statement

Genes annotated directly (21):
- CDKN3 (cyclin dependent kinase inhibitor 3): enables, TAS PMID:8242750
- DUSP1 (dual specificity phosphatase 1): enables, IDA PMID:17498703
- DUSP12 (dual specificity phosphatase 12): enables, IEA; IBA
- DUSP13A (dual specificity phosphatase 13A): enables, IEA
- DUSP13B (dual specificity phosphatase 13B): enables, TAS PMID:10585869; IEA; IBA
- DUSP15 (dual specificity phosphatase 15): enables, IDA PMID:17498703
- DUSP18 (dual specificity phosphatase 18): enables, IDA PMID:12591617
- DUSP19 (dual specificity phosphatase 19): enables, IDA PMID:12479873; IEA
- DUSP22 (dual specificity phosphatase 22): enables, IDA (part of negative regulation of T cell receptor signaling pathway; has input UBR2) PMID:38225265
- DUSP23 (dual specificity phosphatase 23): enables, IDA PMID:17498703; IBA
- DUSP26 (dual specificity phosphatase 26): enables, IMP PMID:15796912; IDA (has input TP53) PMID:20562916; IEA; IBA
- DUSP29 (dual specificity phosphatase 29): enables, IDA PMID:17498703; IEA; IBA
- DUSP3 (dual specificity phosphatase 3): enables, IDA PMID:7876121; IMP PMID:7961745; IEA; IBA
- DUSP5 (dual specificity phosphatase 5): enables, IDA PMID:7961985; TAS; IEA
- DUSP6 (dual specificity phosphatase 6): enables, TAS; IEA
- DUSP7 (dual specificity phosphatase 7): enables, TAS
- DUSP9 (dual specificity phosphatase 9): enables, TAS; IEA
- MTMR3 (myotubularin related protein 3): enables, IDA PMID:10733931
- PPM1F (protein phosphatase, Mg2+/Mn2+ dependent 1F): enables, IMP (has input KIF3A; part of peptidyl-serine dephosphorylation; part of negative regulation of protein transport) PMID:24338362
- SBF1 (SET binding factor 1): enables, TAS PMID:9736772
- STYXL2: enables, IEA; IBA

Further genes annotated to more specific terms (7):
DUSP21 DUSP4 DUSP2 DUSP8 DUSP10 DUSP14 DUSP16

GO term: protein tyrosine/serine/threonine phosphatase activity
Catalysis of the reactions: protein serine + H2O = protein serine + phosphate; protein threonine phosphate + H2O = protein threonine + phosphate; and protein tyrosine phosphate + H2O = protein tyrosine + phosphate.
Identifier: GO:0008138
Parent terms: is a phosphoprotein phosphatase activity
Child terms with annotated genes: JUN kinase phosphatase activity (1); MAP kinase tyrosine/serine/threonine phosphatase activity (13)
